Organism: Xenopus laevis
Source: Gene Ontology annotations
Aspect: biological process
Evidence codes: IEA electronic annotation

Genes annotated directly (1):
- mrm2.S (mitochondrial rRNA methyltransferase 2): acts upstream of or within, IEA

GO term: mitochondrial large ribosomal subunit assembly
The aggregation, arrangement and bonding together of a set of components to form a mitochondrial large ribosomal subunit.
Identifier: GO:1902775
Synonyms: mitochondrial large ribosomal subunit formation
Parent terms: is a ribosomal large subunit assembly; part of mitochondrial ribosome assembly
